Gene list: VEMURAFENIB
Species: Homo sapiens
Database: Enrichr library DGIdb Drug Targets 2024
Set type: protein targets of a drug or compound
Resource: https://dgidb.org/

Genes (31):
- KRAS (KRas proto-oncogene, GTPase)
- PIK3R2 (phosphoinositide-3-kinase regulatory subunit 2)
- TF (transferrin)
- MAP2K1 (mitogen-activated protein kinase kinase 1)
- MITF (melanocyte inducing transcription factor)
- PTEN (phosphatase and tensin homolog)
- YES1 (YES proto-oncogene 1, Src family tyrosine kinase)
- SOX10 (SRY-box transcription factor 10)
- HRAS (HRas proto-oncogene, GTPase)
- FGFR2 (fibroblast growth factor receptor 2)
- PREX2 (phosphatidylinositol-3,4,5-trisphosphate dependent Rac exchange factor 2)
- RAC1 (Rac family small GTPase 1)
- RB1 (RB transcriptional corepressor 1)
- STAG3 (STAG3 cohesin complex component)
- CDKN2A (cyclin dependent kinase inhibitor 2A)
- KEAP1 (kelch like ECH associated protein 1)
- ATXN1L (ataxin 1 like)
- CYP3A4 (cytochrome P450 family 3 subfamily A member 4)
- TET2 (tet methylcytosine dioxygenase 2)
- MET (MET proto-oncogene, receptor tyrosine kinase)
- ABCB1 (ATP binding cassette subfamily B member 1)
- PIK3CA (phosphatidylinositol-4,5-bisphosphate 3-kinase catalytic subunit alpha)
- AKT3 (AKT serine/threonine kinase 3)
- MAP2K2 (mitogen-activated protein kinase kinase 2)
- BRAF (B-Raf proto-oncogene, serine/threonine kinase)
- TP53 (tumor protein p53)
- AKT1 (AKT serine/threonine kinase 1)
- STAG2 (STAG2 cohesin complex component)
- NRAS (NRAS proto-oncogene, GTPase)
- CBL (Cbl proto-oncogene)
- NF1 (neurofibromin 1)
